# protein tyrosine phosphatase activity (GO:0004725)

Organism: Drosophila melanogaster
Source: FlyEnrichr library GO Molecular Function 2018
Set type: genes annotated to a Gene Ontology molecular function

Genes (27):
- Cdc14 (Cell division cycle 14)
- primo-1 (primo-1)
- IA-2 (IA-2 protein tyrosine phosphatase)
- ttm3 (tiny tim 3)
- csw (corkscrew)
- eya (eyes absent)
- Ptp52F (Protein tyrosine phosphatase 52F)
- Lar (Leukocyte-antigen-related-like)
- PRL-1 (PRL-1 phosphatase)
- puc (puckered)
- Ptp10D (Protein tyrosine phosphatase 10D)
- ttm50 (tiny tim 50)
- CG3632 (uncharacterized protein)
- stg (string)
- Ptp4E (Protein tyrosine phosphatase 4E)
- Ptp69D (Protein tyrosine phosphatase 69D)
- PTP-ER (Protein tyrosine phosphatase-ERK/Enhancer of Ras1)
- CG14297 (uncharacterized protein)
- Ptp61F (Protein tyrosine phosphatase 61F)
- CG42327 (uncharacterized protein)
- Pten (Phosphatase and tensin homolog)
- twe (twine)
- Ptpmeg (Protein tyrosine phosphatase Meg)
- Ptpmeg2 (Protein tyrosine phosphatase Meg2)
- primo-2 (primo-2)
- Ptp99A (Protein tyrosine phosphatase 99A)
- ttm2 (tiny tim 2)
